MP:0000505 decreased digestive secretion
Mus musculus, Enrichr library MGI Mammalian Phenotype 2017

Set type: genes associated with a phenotype

Genes (11):
- Ptgs1 (prostaglandin-endoperoxide synthase 1)
- Foxq1 (forkhead box Q1)
- Cpe (carboxypeptidase E)
- Prkg2 (protein kinase, cGMP-dependent, type II)
- Kcne2 (potassium voltage-gated channel, Isk-related subfamily, gene 2)
- Chrm3 (cholinergic receptor, muscarinic 3, cardiac)
- Slc26a9 (solute carrier family 26, member 9)
- Sytl2 (synaptotagmin-like 2)
- Nos2 (nitric oxide synthase 2, inducible)
- Chrm5 (cholinergic receptor, muscarinic 5)
- Muc1 (mucin 1, transmembrane)
